Organism: Homo sapiens
Source: miEAA, miRWalk GO mature

microRNAs (5):
hsa-let-7b-5p, hsa-miR-124-3p, hsa-miR-185-5p, hsa-miR-335-5p, hsa-miR-488-5p

microRNA set: GO0048808 male genitalia morphogenesis
